KMT2A (lysine methyltransferase 2A)
Homo sapiens, ChEA3 tissue library, breast

Content: genes co-expressed with the factor in samples of this tissue

Co-expressed genes (300):
ASH1L PRRC2C SMG1 UBN2 KMT2D YLPM1 SYNE2 NFAT5 KMT2E SPDYE16 ZNF292 CREBBP NCOR1 PHC3 CHD2 SPDYE1 KMT2C MGA MDN1 NPIPB4 RBM33 NBPF19 POLR2J3 SPEN BPTF
USF3 HERC1 AAK1 NR2C2 SHANK2 RREB1 SRCAP HIVEP1 INO80D RNF213 ITSN2 SETD5 NIPBL BAZ2B ZNF236 SZT2 SMG1P3 HUWE1 ATXN2 ALMS1 ATF7IP ZNF142 ANKHD1 USP34 ANKRD17
EP400 ARID1B RP11-274B21.1 ZNF621 UBR4 AC007000.10 CEP350 SPDYE5 POGZ SETD2 PHIP CEP295 MDM4 BIRC6 HECTD4 JMJD1C SCAF11 EP300 CHD7 NKTR MACF1 ATRX NBPF14 PRR14L BDP1
PCNT KCNC4 REV3L BOD1L1 ABI2 TRRAP EP400P1 ZNF609 ARID1A CIITA CFLAR ANKRD36 SRRM1 DGKH NOTCH2NLA AKAP9 N4BP2L2 VPS13B PRDM2 REL NUP214 ATXN7L1 TNRC6C SPDYE3 SMG1P4
PHACTR4 LRIG2 DIP2C-AS1 LRRC37A2 KDM5A AKAP13 RP11-206L10.2 SHPRH BMS1P1 NIP7P3 ATXN7 AC007790.4 SFT2D2 SPDYE2 RP11-1023L17.1 ANKRD36B STAG3L3 ELK4 LPP AGO3 TNRC6B KANSL1 THADA RP5-916O11.3 SPDYE6
SRRM2 LRRC37A4P SCAPER PDPK2P GCC2 SMG1P1 CNTRL LATS1 SPDYE10 ANKRD11 AGO2 HELZ TTC3 NOPCHAP1 ZBTB37 ZNF507 IKZF3 RIF1 ITPR2 TSC1 MBD5 GPATCH8 MTND4P14 PNISR DIP2A
POU2F1 TULP4 RAB11FIP1P1 ATM RPL32P3 ENOSF1 MPV17L ANKRD36C VPS13D ASXL2 ZNF318 RP11-384K6.6 RP11-274B21.2 NBPF20 ACSF3 TNRC6A TPR PPP1R3E KIF27 TAF1 GIGYF2 BMS1P2 BRD10 RP11-124L9.2 LIMD1
HSPE1P28 EML4 UTRN GOLGB1 CASP8AP2 MKI67 TIGD1 STAG3 CICP14 PSMD10P1 CSPP1 COL27A1 NBPF10 PFN1P2 ZNF785 ZNF714 SOS1 KIAA1549L GPATCH2L GATAD2B RP3-449O17.1 ARID2 AP000347.2 CEP192 GOLGA4
PPP1R12B USP42 RP11-829H16.5 ZNF814 MED12 CLIP1 JRK ZNF417 ZNF562 AP000769.1 MLXIP PHF3 DNHD1 CHD9 ZNF276 HMGB3P4 RPAP2 PRP4K ZNF460 MPHOSPH8 ROCK2 AC093826.1 INTU WNK1 NBPF12
ANKRD12 MAML2 TRIM56 NANOGP5 BRD4 NDUFB10P2 MECP2 ZNF264 PROSER3 SH3BP2 ATAD2B RP11-184I16.3 NBPF9 ARID4B PPP1R9A ZNF789 WDFY3 NPAT ZNF407 SIPA1L3 RPRD2 PCLO ZC3H13 USP36 ATAD5
BMS1P22 CLDN20 EIF2AK2 LRRTM2 MTRNR2L8 PATJ HNRNPA1P68 RP11-144O23.22 ANKRD30BL ZNF808 NCKAP5 MTCL2 SBNO1 SPDYE15 MAGI1 PLEKHM1P1 ZFYVE26 PLEKHA5 ZNF701 RNPC3 ANKRD26 COX5BP3 ZNF571 PLEKHG2 AC092881.1
ZKSCAN1 ZNF154 NPHP3 MSH5 TAS2R30 CEP135 ZNF33A CCDC14 NCOA1 NPIPB5 RP11-504P24.3 RP11-473O4.1 PDXDC2P SCAI DOCK8 AC003989.3 WASH5P MRTFB RP5-979D14.1 AKNA RP11-95J11.1 PCDHGB9P SAMD4B RP11-5P18.1 NHLRC2
